Organism: Bos taurus
Source: Gene Ontology annotations
Aspect: biological process
Evidence codes: IEA electronic annotation

Genes annotated directly (1):
- CALCRL (calcitonin receptor like receptor): involved in, IEA

GO term: cellular response to sucrose stimulus
Any process that results in a change in state or activity of a cell (in terms of movement, secretion, enzyme production, gene expression, etc.) as a result of a sucrose stimulus.
Identifier: GO:0071329
Parent terms: is a response to sucrose; is a cellular response to disaccharide stimulus
